Compound: OBETICHOLIC ACID
Species: Homo sapiens
Database: Probes & Drugs

Targets (10):
- NR1I2 (nuclear receptor subfamily 1 group I member 2): biochemical pActivity 4.58
- PTGS1 (prostaglandin-endoperoxide synthase 1): biochemical pActivity 4.57
- ADRA1A (adrenoceptor alpha 1A): cellular pActivity 5.2
- NR1H4 (nuclear receptor subfamily 1 group H member 4): agonist; biochemical pActivity 7.0; cellular pActivity 6.57; drug target
- ADORA3 (adenosine A3 receptor): biochemical pActivity 4.64
- HTR2A (5-hydroxytryptamine receptor 2A): cellular pActivity 4.94
- CHRM2 (cholinergic receptor muscarinic 2): cellular pActivity 4.8
- ADRA2A (adrenoceptor alpha 2A): cellular pActivity 4.96
- DGAT2 (diacylglycerol O-acyltransferase 2): biochemical pActivity 7.0
- GPBAR1 (G protein-coupled bile acid receptor 1): biochemical pActivity 6.12; cellular pActivity 5.47
